Set: PMC5836539-MSB-14-e7858-s004.xlsx-MITF Target genes-MITF Transcriptional Target Genes1 MITF
Species: Homo sapiens
Database: Enrichr library Rummagene transcription factors
Study: PMC5836539
Set type: gene sets mined from supplementary tables of open-access papers
Resource: https://rummagene.com/

Genes (108):
- ACO2 (aconitase 2)
- ACP5 (acid phosphatase 5, tartrate resistant)
- ACSL1 (acyl-CoA synthetase long chain family member 1)
- AMDHD2 (amidohydrolase domain containing 2)
- APOE (apolipoprotein E)
- APOLD1 (apolipoprotein L domain containing 1)
- ASAH1 (N-acylsphingosine amidohydrolase 1)
- ATP1A1 (ATPase Na+/K+ transporting subunit alpha 1)
- ATP6V1B2 (ATPase H+ transporting V1 subunit B2)
- ATP6V1C1 (ATPase H+ transporting V1 subunit C1)
- BCL2 (BCL2 apoptosis regulator)
- BEST1 (bestrophin 1)
- BIRC7 (baculoviral IAP repeat containing 7)
- C8orf44-SGK3 (C8orf44-SGK3 readthrough)
- CA14 (carbonic anhydrase 14)
- CADM1 (cell adhesion molecule 1)
- CAPN3 (calpain 3)
- CDK2 (cyclin dependent kinase 2)
- CDK5R1 (cyclin dependent kinase 5 regulatory subunit 1)
- CDKN1A (cyclin dependent kinase inhibitor 1A)
- CDKN2A (cyclin dependent kinase inhibitor 2A)
- CHKA (choline kinase alpha)
- CLCN7 (Cl-/H+ antiporter 7)
- CTSK (cathepsin K)
- DAPK1 (death associated protein kinase 1)
- DCT (dopachrome tautomerase)
- DIAPH1 (diaphanous related formin 1)
- DSTYK (dual serine/threonine and tyrosine protein kinase)
- EDNRB (endothelin receptor type B)
- ESRP1 (epithelial splicing regulatory protein 1)
- FAM53B (family with sequence similarity 53 member B)
- FRMD4B (FERM domain containing 4B)
- GAPDHS (glyceraldehyde-3-phosphate dehydrogenase, spermatogenic)
- GM2A (ganglioside GM2 activator)
- GMPR (guanosine monophosphate reductase)
- GNPTAB (N-acetylglucosamine-1-phosphate transferase subunits alpha and beta)
- GPM6B (glycoprotein M6B)
- GPNMB (glycoprotein nmb)
- GPR137B (G protein-coupled receptor 137B)
- GPR143 (G protein-coupled receptor 143)
- GREB1 (growth regulating estrogen receptor binding 1)
- GZMB (granzyme B)
- GZMH (granzyme H)
- HIF1A (hypoxia inducible factor 1 subunit alpha)
- HPGD (15-hydroxyprostaglandin dehydrogenase)
- HPS4 (HPS4 biogenesis of lysosomal organelles complex 3 subunit 2)
- IL6R (interleukin 6 receptor)
- INPP4B (inositol polyphosphate-4-phosphatase type II B)
- IRF4 (interferon regulatory factor 4)
- ITGA4 (integrin subunit alpha 4)
- ITPKB (inositol-trisphosphate 3-kinase B)
- IVNS1ABP (influenza virus NS1A binding protein)
- KCNN2 (potassium calcium-activated channel subfamily N member 2)
- KIT (KIT proto-oncogene, receptor tyrosine kinase)
- LGALS3 (galectin 3)
- LYSET (lysosomal enzyme trafficking factor)
- LYST (lysosomal trafficking regulator)
- MBP (myelin basic protein)
- MC1R (melanocortin 1 receptor)
- MDH1 (malate dehydrogenase 1)
- MET (MET proto-oncogene, receptor tyrosine kinase)
- MICAL1 (microtubule associated monooxygenase, calponin and LIM domain containing 1)
- MLANA (melan-A)
- NDST2 (N-deacetylase and N-sulfotransferase 2)
- NGFR (nerve growth factor receptor)
- OSCAR (osteoclast associated Ig-like receptor)
- OSTM1 (osteoclastogenesis associated transmembrane protein 1)
- PHACTR1 (phosphatase and actin regulator 1)
- PIR (pirin)
- PLA1A (phospholipase A1 member A)
- PMEL (premelanosome protein)
- PPM1H (protein phosphatase, Mg2+/Mn2+ dependent 1H)
- PRKCB (protein kinase C beta)
- PSEN2 (presenilin 2)
- QDPR (quinoid dihydropteridine reductase)
- RAB27A (RAB27A, member RAS oncogene family)
- RHOQ (ras homolog family member Q)
- RRAGD (Ras related GTP binding D)
- SCARB1 (scavenger receptor class B member 1)
- SEMA6A (semaphorin 6A)
- SERPINE1 (serpin family E member 1)
- SGK3 (serum/glucocorticoid regulated kinase family member 3)
- SHTN1 (shootin 1)
- SLC11A1 (solute carrier family 11 member 1)
- SLC19A2 (solute carrier family 19 member 2)
- SLC1A4 (solute carrier family 1 member 4)
- SLC45A2 (solute carrier family 45 member 2)
- SLC7A8 (solute carrier family 7 member 8)
- SORT1 (sortilin 1)
- SOX13 (SRY-box transcription factor 13)
- ST3GAL6 (ST3 beta-galactoside alpha-2,3-sialyltransferase 6)
- STX7 (syntaxin 7)
- STXBP1 (syntaxin binding protein 1)
- TBC1D16 (TBC1 domain family member 16)
- TBX2 (T-box transcription factor 2)
- TDRD7 (tudor domain containing 7)
- TFAP2A (transcription factor AP-2 alpha)
- TMC6 (transmembrane channel like 6)
- TMCC2 (transmembrane and coiled-coil domain family 2)
- TNFRSF14 (TNF receptor superfamily member 14)
- TPH1 (tryptophan hydroxylase 1)
- TRPM1 (transient receptor potential cation channel subfamily M member 1)
- TYR (tyrosinase)
- TYRP1 (tyrosinase related protein 1)
- UBL3 (ubiquitin like 3)
- USP48 (ubiquitin specific peptidase 48)
- VAT1 (vesicle amine transport 1)
- ZFYVE16 (zinc finger FYVE-type containing 16)
